Set: Hernia, Diaphragmatic
Species: Homo sapiens
Database: Harmonizome dataset CTD Gene-Disease Associations
Link: http://ctdbase.org/detail.go?type=disease&acc=MESH:D006548
Set type: disease
Association: gene-disease associations by manual literature curation
Measurement: association by literature curation

Genes (42):
GATA4, SFTPC, SFTPB, BMP4, THAS, FGF2, NR2F2, HOXB3, SLIT3, TGFB1, WT1, KCNB1, GATA6, CFTR, IL6, AGT, NKX2-1, GJA1, AGTR1, FOXA2, ICAM1, UCHL1, ZFPM2, IGF1, IGF2,
LRP2, STRA6, HOXA5, THRA, THRB, AQP5, TNF, KCNMA1, NOS3, VCAM1, FGF18, ELN, EDNRB, EDNRA, NPPA, EDN1, KCNA2
